Phenotype: abnormal mammary gland growth during pregnancy
Species: Mus musculus
Database: Mouse Genome Informatics, Mammalian Phenotype annotations of single-gene genotypes
Description: anomaly in the extensive and rapid branching of the mammary ducts, expansion of mammary epithelium in the stroma between the ducts with or without abnormalities in nipple maturation in preparation for lactation
Identifier: MP:0006269
Parent terms: is a abnormal mammary gland development; is a abnormal pregnancy
Child terms with annotated genes: premature mammary gland growth during pregnancy (1); impaired mammary gland growth during pregnancy (9)

Genes whose perturbation gives this phenotype (31):
- Zfp157 (zinc finger protein 157): Zfp157<Gt(XC356)Byg>/Zfp157<Gt(XC356)Byg> PMID:22588720
- Neurl1a (neuralized E3 ubiquitin protein ligase 1A): Neurl1a<tm1Led>/Neurl1a<tm1Led> PMID:11585928
- Esr2 (estrogen receptor 2 (beta)): Esr2<tm1Unc>/Esr2<tm1Unc> PMID:12438700
- Npy4r (neuropeptide Y receptor Y4): Npy4r<tm1.1Hhz>/Npy4r<tm1.1Hhz> PMID:12000791
- Stat5a (signal transducer and activator of transcription 5A): Stat5a<tm1Mam>/Stat5a<tm1Mam> PMID:9009201
- Pgr (progesterone receptor): Pgr<tm2Omc>/Pgr<tm2Omc> PMID:12897242
- Mir31 (microRNA 31): Mir31<em1Nju>/Mir31<em1Nju> PMID:29051494
- Areg (amphiregulin): Areg<tm1Dle>/Areg<tm1Dle> PMID:10331984
- Tnfrsf11a (tumor necrosis factor receptor superfamily, member 11a, NFKB activator): Tnfrsf11a<tm1Wjb>/Tnfrsf11a<tm1Wjb> PMID:11051546
- Tnfsf11 (tumor necrosis factor (ligand) superfamily, member 11): Tnfsf11<tm1Pngr>/Tnfsf11<tm1Pngr> PMID:11051546
- Rln1 (relaxin 1): Rln1<tm1Wint>/Rln1<tm1Wint> PMID:9886856
- Socs5 (suppressor of cytokine signaling 5): Socs5<tm1Wsa>/Socs5<tm1Wsa> PMID:17611223
- Id2 (inhibitor of DNA binding 2): Id2<tm1Yyk>/Id2<tm1Yyk> PMID:11060028
- Ccnd1 (cyclin D1): Ccnd1<tm1Dsn>/Ccnd1<tm1Dsn> PMID:7557388; Ccnd1<tm1Wbg>/Ccnd1<tm1Wbg> PMID:15657434; Ccnd1<tm1(CCNE)Pisc>/Ccnd1<tm1(CCNE)Pisc> PMID:10380928; 1 more
- Pxmp2 (peroxisomal membrane protein 2): Pxmp2<tm1Jkh>/Pxmp2<tm1Jkh> PMID:19352492
- Gja1 (gap junction protein, alpha 1): Gja1<tm7(Gja2)Kwi>/Gja1<+> PMID:17408477
- Stat6 (signal transducer and activator of transcription 6): Stat6<tm1Gru>/Stat6<tm1Gru> PMID:22588720; Stat6<tm1Gru>/Stat6<tm1Gru> PMID:17611223
- Pin1 (peptidyl-prolyl cis/trans isomerase, NIMA-interacting 1): Pin1<tm1Tuc>/Pin1<tm1Tuc> PMID:11805292
- Mybl1 (Myb proto-oncogene like 1): Mybl1<tm1Epr>/Mybl1<tm1Epr> PMID:9109487
- Lif (leukemia inhibitory factor): Lif<tm1Stw>/Lif<tm1Stw> PMID:12810593
- Csf1r (colony stimulating factor 1 receptor): Csf1r<tm1Ers>/Csf1r<tm1Ers> PMID:11756160
- Cav1 (caveolin 1, caveolae protein): Cav1<tm1Mls>/Cav1<tm1Mls> PMID:12388746
- Csf1 (colony stimulating factor 1 (macrophage)): Csf1<op>/Csf1<op> PMID:7937762
- Gsn (gelsolin): Gsn<tm1Djk>/Gsn<tm1Djk> PMID:10985859
- Ube3a (ubiquitin protein ligase E3A): Ube3a<tm1Alb>/Ube3a<tm1Alb> PMID:11756548
- Nrg1 (neuregulin 1): Nrg1<tm1Fej>/Nrg1<tm1Fej> PMID:12118369
- Chuk (conserved helix-loop-helix ubiquitous kinase): Chuk<tm2Mka>/Chuk<tm2Mka> PMID:11747812
- B4galt1 (UDP-Gal:betaGlcNAc beta 1,4- galactosyltransferase, polypeptide 1): B4galt1<tm2Shur>/B4galt1<tm2Shur> PMID:11900463
- Il13 (interleukin 13): Il4/Il13<tm3Anjm>/Il4/Il13<tm3Anjm> PMID:17611223
- Il4 (interleukin 4): Il4/Il13<tm3Anjm>/Il4/Il13<tm3Anjm> PMID:17611223
- Sirt1 (sirtuin 1): Sirt1<tm1.1Ygu>/Sirt1<tm1.1Ygu> PMID:17201918

Further genes annotated to more specific terms (10):
- Anpep (alanyl aminopeptidase, membrane)
- Cuzd1 (CUB and zona pellucida-like domains 1)
- Dgat1 (diacylglycerol O-acyltransferase 1)
- Frmd3 (FERM domain containing 3)
- Gt(ROSA)26Sor (gene trap ROSA 26, Philippe Soriano)
- Igfbp7 (insulin-like growth factor binding protein 7)
- Lbh (limb-bud and heart)
- Mir193b (microRNA 193b)
- Skil (SKI-like proto-oncogene)
- Tnfaip3 (tumor necrosis factor, alpha-induced protein 3)
